microRNA set: regulation of dense core granule transport (GO:1904809)
Species: Rattus norvegicus
Database: miEAA, GO Annotations indirect mature

microRNAs (1):
rno-miR-350
